microRNA set: ligase regulator activity (GO:0055103)
Species: Homo sapiens
Database: miEAA, GO Annotations indirect mature

microRNAs (6):
- hsa-miR-4717-5p
- hsa-miR-6852-3p
- hsa-miR-1972
- hsa-miR-544a
- hsa-miR-6834-3p
- hsa-miR-3909
